Organism: Homo sapiens
Source: DisGeNET, all sources
Class: Finding

Score 0.1 to 0.3 (16):
COL3A1, COL7A1, ECM1, ENG, ERCC2, ERCC3, GTF2E2, KRT14, RNF113A, TP63, MFN2, KLHL24, SLC39A4, TTC7A, MPLKIP, GTF2H5

Disease: Loss of scalp hair
UMLS: C0574769
